# protein-glutamine N-methyltransferase activity

Organism: Caenorhabditis elegans
Source: Gene Ontology annotations
Aspect: molecular function
Evidence codes: IEA electronic annotation

Catalysis of the reaction: L-glutaminyl-[protein] + S-adenosyl-L-methionine = N(5)-methyl-L-glutaminyl-[protein] + S-adenosyl-L-homocysteine + H+.

Genes annotated directly (2):
- fib-1 (rRNA 2'-O-methyltransferase fibrillarin): enables, IEA
- mtq-2 (Methyltransferase HEMK2): enables, IEA

Identifier: GO:0036009
Synonyms: protein glutamine N-methylase activity; protein glutamine N-methyltransferase activity
Parent terms: is a N-methyltransferase activity; is a protein methyltransferase activity; is a S-adenosylmethionine-dependent methyltransferase activity
Child terms with annotated genes: histone H2AQ104 methyltransferase activity (1)
